Organism: Xenopus tropicalis
Source: Gene Ontology annotations
Aspect: biological process
Evidence codes: IEA electronic annotation; ISS sequence or structural similarity

Genes annotated directly (2):
- mfsd2b (major facilitator superfamily domain-containing protein 2b): acts upstream of or within, IEA
- mfsd2a (major facilitator superfamily domain containing 2A): acts upstream of or within, ISS; IEA

GO term: lysophospholipid transport
The directed movement of phospholipids into, out of or within a cell, or between cells, by means of some agent such as a transporter or pore. A lysophospholipid is a phospholipid that lacks one of its fatty acyl chains; it is an intermediate formed during digestion of dietary and biliary phospholipids.
Identifier: GO:0051977
Parent terms: is a phospholipid transport; is a carbohydrate derivative transport
Child terms with annotated genes: lysophospholipid translocation (1)
